Organism: Xenopus tropicalis
Source: Gene Ontology annotations
Aspect: biological process
Evidence codes: IBA biological aspect of ancestor; IEA electronic annotation

Genes annotated directly (2):
- stap1 (signal transducing adaptor family member 1): involved in, IBA
- XB5720005 (provisional ortholog of NFAT activating protein with ITAM motif 1): acts upstream of or within, IEA

GO term: positive regulation of B cell receptor signaling pathway
Any process that activates or increases the frequency, rate or extent of signaling pathways initiated by the cross-linking of an antigen receptor on a B cell.
Identifier: GO:0050861
Synonyms: positive regulation of B cell receptor signalling pathway; positive regulation of B lymphocyte receptor signaling pathway; positive regulation of B lymphocyte receptor signalling pathway; positive regulation of B-cell receptor signaling pathway; positive regulation of B-cell receptor signalling pathway; positive regulation of B-lymphocyte receptor signaling pathway
Parent terms: is a regulation of B cell receptor signaling pathway; is a positive regulation of antigen receptor-mediated signaling pathway
Regulates: positively regulates B cell receptor signaling pathway
